microRNA set: AKT2
Species: Homo sapiens
Database: miEAA, TransmiR Transcription factors precursor

microRNAs (4):
- hsa-mir-200a
- hsa-mir-200b
- hsa-mir-200c
- hsa-mir-22
